Myofibroblast, Breast, Breast Cancer
Homo sapiens, CellMarker 2.0

Cell Ontology: CL:0000186
Papers: Dissociation of solid tumor tissues with cold active protease for single-cell RNA-seq minimizes conserved collagenase-associated stress responses. Genome biology 2019 (PMID 31623682)
Tissue: Breast
Condition: Breast Cancer

Marker genes (6):
- COL1A1 (collagen type I alpha 1 chain): experiment (PMID 31623682)
- VIM (vimentin): experiment (PMID 31623682)
- SERPINH1 (serpin family H member 1): experiment (PMID 31623682)
- ACTA2 (actin alpha 2, smooth muscle): experiment (PMID 31623682)
- COL3A1 (collagen type III alpha 1 chain): experiment (PMID 31623682)
- SDC1 (syndecan 1): experiment (PMID 31623682)
